Organism: Saccharomyces cerevisiae
Source: YeastEnrichr library GO Biological Process 2018
Set type: genes annotated to a Gene Ontology biological process

Genes (11):
BUB2, GYP1, GYP5, GYP6, GYP7, MDR1, MRS6, MSB3, MSB4, ROM1, ROM2

Gene set: activation of GTPase activity (GO:0090630)
